interleukin-6-mediated signaling pathway
Homo sapiens, Harmonizome dataset GO Biological Process Annotations 2025

A series of molecular signals initiated by the binding of interleukin-6 to a receptor on the surface of a cell, and ending with regulation of a downstream cellular process, e.g. transcription. (Gene Ontology, GO_0070102)

Link: http://amigo.geneontology.org/amigo/term/GO:0070102
Set type: biological process
Association: gene-biological process associations from curated gene annotations
Measurement: association by literature curation

Genes (13):
- CEBPA (CCAAT enhancer binding protein alpha)
- CTR9 (CTR9 component of Paf1/RNA polymerase II complex)
- FER (FER tyrosine kinase)
- IL6 (interleukin 6)
- IL6R (interleukin 6 receptor)
- IL6ST (interleukin 6 cytokine family signal transducer)
- JAK1 (Janus kinase 1)
- JAK2 (Janus kinase 2)
- SMAD4 (SMAD family member 4)
- SPI1 (Spi-1 proto-oncogene)
- SRC (SRC proto-oncogene, non-receptor tyrosine kinase)
- ST18 (ST18 C2H2C-type zinc finger transcription factor)
- STAT3 (signal transducer and activator of transcription 3)
